Organism: Homo sapiens
Source: DSigDB
Evidence: text mining of abstracts

Genes named with it (1):
- CDK5 (cyclin dependent kinase 5): PMID 20223640, 20223640, 21465480, 21465480, 23634231, 23401660

Compound: olomoucine
